NFATC2IP
Homo sapiens, miEAA, miRTarBase mature

microRNAs (69):
hsa-let-7a-5p hsa-miR-106b-5p hsa-miR-122-5p hsa-miR-129-5p hsa-miR-1293 hsa-miR-142-3p hsa-miR-155-5p hsa-miR-16-2-3p hsa-miR-17-5p hsa-miR-193b-3p hsa-miR-195-3p hsa-miR-1976 hsa-miR-19a-3p hsa-miR-19b-3p hsa-miR-203b-3p hsa-miR-20a-5p hsa-miR-20b-5p hsa-miR-2861 hsa-miR-31-5p hsa-miR-32-5p hsa-miR-323a-5p hsa-miR-3658 hsa-miR-3662 hsa-miR-3671 hsa-miR-3674
hsa-miR-371a-5p hsa-miR-371b-5p hsa-miR-372-5p hsa-miR-373-5p hsa-miR-374b-3p hsa-miR-4279 hsa-miR-4423-5p hsa-miR-4474-5p hsa-miR-4483 hsa-miR-4635 hsa-miR-4680-5p hsa-miR-4722-3p hsa-miR-4731-5p hsa-miR-4732-5p hsa-miR-4766-3p hsa-miR-4781-3p hsa-miR-498-5p hsa-miR-512-3p hsa-miR-519d-3p hsa-miR-520g-3p hsa-miR-520h hsa-miR-548ao-5p hsa-miR-548ax hsa-miR-5587-5p hsa-miR-5589-5p
hsa-miR-616-5p hsa-miR-6501-5p hsa-miR-661 hsa-miR-6727-3p hsa-miR-6747-3p hsa-miR-6758-3p hsa-miR-6778-3p hsa-miR-6801-5p hsa-miR-6823-5p hsa-miR-6832-5p hsa-miR-7158-3p hsa-miR-744-3p hsa-miR-760 hsa-miR-7856-5p hsa-miR-8086 hsa-miR-92a-3p hsa-miR-92b-3p hsa-miR-93-5p hsa-miR-939-3p
